Organism: Homo sapiens
Source: Harmonizome dataset DISEASES Text-mining Gene-Disease Association Evidence Scores
Set type: disease
Association: gene-disease associations from automated text-mining of biomedical literature
Measurement: association by text-mining

Genes (1031):
TNFRSF1B TNF CRP IL1B MMP3 CD4 IL1RN IL6 PADI4 PTPN22 CD79A PRTN3 IL17A MMP1 HLA-DRB1 IL6R TNFRSF11B PTGS2 COMP HLA-DRB4 IL1A TNFSF11 CTLA4 TNFSF13B TRAF1
ACAN TNFRSF1A IL2 STAT4 HLA-DRB5 MMP13 SAA1 ICAM1 CD68 PHB2 IL10 HLA-C FOXP3 CCL2 TNFAIP3 ALB TIMP1 MRAP FLG HLA-DQB3 FCRL3 TGFB1 IL4 VCAM1 NFATC1
CHI3L1 IL2RA DHODH MIF CCR5 ACP3 MMP9 IL18 CSF2 HSPD1 FN1 LYZ CD80 SYK IL32 TLR4 HLA-A BGLAP POMC CCR6 SELE CD40 SAA2 NFKBIA PLA2G1B
CCL3 IL15 GPI CD69 CTSK TLR2 ALPG ALPP ALPL CXCL8 CD19 MAPK14 SLC22A4 CD40LG PADI2 JUN MPO CD86 BEST1 PTPN12 STAT3 CD5 JAK2 OLIG3 PTPRD
CXCR3 MMP2 HP HPR CCR1 CXCL12 S100A12 JAK3 LTF FOS LCA10 AFF3 B2M IRF5 FCGR2A PTPN11 B3GAT1 CXCL10 CTSS TAC1 IL22 OSM S100A9 ITGAM CD44
CCL21 FTH1 FTL LTA S100A8 PIP4K2C ANXA5 HLA-DPB1 C5AR1 SULT2A1 CD27 CCL20 CTSG HMGB1 HLA-DQA1 GSTM2 HSPG2 FCGR3A CD276 PTGS1 NPS JAK1 CCR2 ELANE MMP14
NR3C1 SOD2 CR1 AKT1 PRKCQ FASLG C3 CXCL13 TRAF6 CD163 ITGAL NFAT5 STAT1 TFRC TF FCGR3B KIF5A PADI3 PLG GUSB CTSB PLA2G2A CDH11 FGF2 SPP1
FCGR1A HLA-DMA IGHV3-9 LEP PTGES CCL5 ITGA4 MMEL1 C1S TIMP2 IGHV4-39 NAMPT IGLV7-43 CASP3 VEGFA NCAM1 MIR146A MTHFR ADAM17 APOA1 TLR3 CP HLA-B SELL SIK1
CXCL5 MMP8 NCF1 IL2RB CCL13 PRF1 CD38 IL33 RPS19 TRIM21 CXCR5 CAST CD226 IFNG VIP PTH MEFV IGF1 BLK TRAC PTPN2 CALCA FCGR2B CAT IDO1
CCN6 NELFCD FPR2 IL18BP CARD17P GGH PLA2G10 HBA2 CIITA SEBOX IL7 CXCL9 CCL4 CA2 ENO1 PTPN3 RETN TNFRSF14 GPX5 SOCS3 GPX1 GPX4 CXCL1 MARK3 NLRP3
AGER CILP IL23R ADA MASP1 PADI1 FPGS ATIC SERPINA1 HNRNPA2B1 PDCD1 C1R MBTPS1 DHFR TAGAP ALOX5 CCR7 TBX21 CFP C5 INS VWF SELP IL23A CRH
ADAMTS4 GNG8 DECR1 NCF1C AGFG2 BSG KLF12 CD34 CCL19 REL MYRF IL21 CD55 CXCR1 CXCR4 CLEC4A PLAA KNG1 DKK1 BTK ATP12A ATP4A PRG4 TNFRSF18 TYK2
CCL8 GZMB CD58 IKBKB MAPK8 VDR HSPB7 TNFSF10 DEK IL34 KLRB1 CX3CL1 TSPO TP53 IFNA1 CSF1R PTPRC TNFRSF25 CD244 HLA-E ADGRE5 CX3CR1 CASP8 PLAU MYD88
LTBR TNFRSF6B AMBP MTX1 HAPLN1 NOS2 KIR2DL3 TLR9 VTCN1 TYROBP SLC19A1 CCR3 TNIP1 PRL SRC FGF1 HSPA4 HNRNPDL TGM4 SUMO4 CD83 C4A CARD8 CALCR CXCL16
CXCL11 APOH F8 CTSL HNRNPC ADAD1 IRAK1 IL20RA CXCR2 TXN TPMT STEAP4 ADAMTS3 MAF CD28 KIR3DL2 ANGPT1 SAA4 CALR LILRA2 TNFRSF13C NLRP1 CIAO1 IL7R CDA
H2AC20 H2AC18 H2AC19 MBL2 FLT1 NFKBIL1 CCL18 PPIA LCK MMP12 VIL1 NAA25 P2RX7 GOT2 ANXA1 LILRA1 TLR7 TMPO TNFRSF12A CDR1 ICAM2 ANKRD55 ADAM15 MAP2K3 PPARG
GOT1 MICA LAP3 IL1R1 TADA1 B4GALT6 RARRES2 ITGAV UGDH PARP1 TNFRSF21 TNC ACE KLRK1 SRMS MBP IL6ST IL20RB CD22 ADAMTS12 OSCAR ZC3HC1 IL17RC SNRNP70 MRPL49
STAT6 PRKCH PRRC2A APOB ITIH4 LOX IGFBP3 RORC DPP4 HBA1 ADAMTS5 MACIR MAPKAPK2 FUT4 ANXA11 COL18A1 RELB MIR223 MAPK9 IFNB1 PDE4A NDEL1 FSTL1 CHID1 SLC46A1
BTLA MAPK11 SHPK F3 SLC11A1 HIF1A NOTCH1 NPY ENPP2 IL22RA1 PLD4 C4B ETS2 PHF19 CD52 LPA HLA-DQA2 B3GNT1 BAX RELA CREB1 TYMS TSC22D3 LGALS8 AHR
HAMP PIK3CG SOCS1 IL16 EDNRA RUNX2 MTX2 PLA2G4A MMP7 CXCR6 IFIH1 IKBKE CENPB CLCF1 CCL4L1 ABCB1 EPO UBTF CD1C FOLR2 HLA-G TIMMDC1 PTGER4 IL11 DNASE2
CFB MMP19 DPP7 RAN CLEC16A LAIR1 BPI ITGA2 ICOS IBSP GLB1 HLA-DQB1 IGHV3-30 GATA3 CYCS CCN2 PRDX5 HARS1 WDR11 GAPDH AICDA HPX MATN1 BCL2L1 CST3
THBS1 B4GALT2 NFKBIE ICAM3 LILRA3 RSBN1 F2RL1 AGPS GC CSN1S1 MIR346 TNFSF18 GZMA LCE3C NGF FAM167A ETS1 TNFAIP6 CCL7 B4GALT3 HMOX1 LCE3B CCL4L2 TYMP SMUG1
COL2A1 LAPTM5 OAT ADAMTS7 CREG1 ITPA LTB TNFRSF13B SPHK1 FCN1 CSF1 CTSD ADORA3 NOD2 PGF ITGA5 AIF1 PCNA BMP2 CD200R1 LAMP3 TTR NFKB1 TLR5 LGALS3
GLS PADI6 TREM1 B4GALT1 SELENOS BMAL2 ESR2 BGN NFKBIB PLAT LRPAP1 KLKB1 NT5E KLRD1 HDAC9 LRTM2 ZNF391 ASCC2 TRBV5-4 SAPCD1 CISH KDR ESR1 HSPA8 ZNF334
THNSL2 CLU THY1 GHRL DNAJC14 ITIH1 LGALS1 FAM177A1 HRH2 SERPINC1 TGFB2 METAP2 S100A4 IL10RA EGR1 MUC1 LAIR2 CXCL2 IGHV5-51 IRF1 BCKDHA FANCB ADAM8 VNN2 CORT
SUMO1 KLK1 PDCD5 AMPD1 TIRAP RNASEH2A ARMC10 BTNL2 LGALS9 PPBP OR2B11 IL18RAP PTMS SIL1 CCRL2 IGHV4-34 SF3B3 IL17C LGALS3BP TLR8 BMX BANK1 TIMP3 GGT1 COL1A2
LILRB2 BCAN FMOD DNAH8 CREM DNAJA2 MIA VCAN CXCL6 GSTA1 BLTP1 IL26 DCSTAMP RUNX1 TG CD14 APCS NAT2 GSTA3 LILRA5 ZNF658 ZNF658B GSTA2 SAAL1 UNC13D
GSTA4 SPHK2 PON1 COG2 SEMA3C NDUFA5 CYP2C9 CRTAC1 SST ERV3-1 KLHL12 LUM DDR2 IRF3 GSR WAPL CLEC1B ZC3H12A CHST2 TCTA DR1 CASP9 PRKN TES DENND2C
LRRC8D ZCCHC2 JAM3 HAS1 CD1D TRIM38 TIE1 TRPV1 AIRE MAPKAPK5 MAPK3 HLA-DPA1 SCARB1 TAB2 THBD C1QA TRAF2 NOL3 ANGPT2 CD8A HAS3 LILRB1 HMGB2 SPPL2A FBXL19
MTX3 SPG7 IARS1 S1PR1 SERPINE1 MICB CD247 CD200 KLRC1 CCL22 CDR2 BCL2A1 GADD45B FKBP5 C1QC TACR1 CD7 CD300LB SFTPD GSTM1 MAP2K6 JCHAIN LECT2 PXK PHRF1
IL4R MMP10 ICOSLG NT5C DNTT ASPN SH2B3 IGHA1 FCRL4 TNXB SYVN1 CCN1 HRH4 IGLV8-61 OR2H1 NDUFB8 GLS2 TARS1 MAP3K5 TGFB3 DYNLT1 TNXA TRIM47 EPHA4 IL17RA
TNRC6A ADAM10 CD59 PCLAF PTHLH FADD CR1L SPANXN2 TMEM40 F2 F2R CCL3L1 PDLIM7 TNN WNT10B PRELP KPNA1 FBLL1 KLRC2 CCL17 IL5 NANOGP1 PTCD2 LTB4R ZBTB25
GPSM3 PNP AREG NFKBIZ CD36 IFI44L RPS8 CMKLR1 NOS3 DSG3 IL27RA BLNK SLC22A5 BCL6 IL17RD TRAF3IP2 CTSH MICALL2 ADM BATF GAST PILRA FYRD1 IK MASP2
PHOSPHO2 SERPINH1 OLAH KLHL7 EIF2AK3 SCARB2 JUND TNFRSF10A SLAMF1 MARK2 ARID5A TMC2 ADGRE2 IL13 MRC1 PPIG PRORP SDC3 FCN2 TOP1 RO60 EXOSC1 CEP72 OCSTAMP BIRC5
KIR2DL1 ESAM RPL7 SIRT1 EFNA5 CDK6 MMP16 ZFAT CCR4 SERPINA2 PYDC1 ADORA1 ABCG2 OR10A4 VAT1 RASIP1 PDE2A IFI44 MAZ RTKN2 CMA1 ARID5B MTR UBE2L3 ARAP1
CD6 WDFY2 SOX13 DNAJA1 GSN PTS ZNF335 OR2Y1 GSDMB XCR1 HRG GRN NKAPL PIDD1 KCNB1 CNR2 PDCD1LG2 PRAMEF20 TNFSF4 TNFRSF17 CR2 SOST DYNLRB1 CLEC4C FRZB
ADCK2 FCER2 CPN1 PRH2 MTHFD1 CD70 CABIN1 FBL KCNN4 ITIH2 RGS11 PSMA3 ALG1 TMT1A SSC5D RAB27A CD63 AHSG HSH2D MOAP1 CD209 RSRP1 PGM1 TIMD4 TRAF5
NLRP2 B4GALT4 SSRP1 CHUK CLEC10A METTL16 COXFA4L2 PSMA6 PER2 CCL23 GAD2 PI16 ACP1 PSTPIP1 VILL LGALS2 AOX1 GPC4 SIGIRR MS4A1 WNT5A NLRP11 BCL2 PER1 HSP90AA1
CYP1A2 RNF2 CD53 DLK1 NRP1 RPS6KA5 IGFBP5 GGT2P GPR137B MYO9B SH2D2A ZNF706 MOG PISD IL3 LSM6 FCAMR CHST4 COG6 MAP3K14 ICA1 RBPJ PLCL2 RAC3 KAT5
TCHH JMJD1C CCL16 TNFSF12 IRAK4 LILRA6 ATM CYP3A4 TINAGL1 EDA RAC1 SENP1 IL31RA PDGFB UBXN4 ANPEP NLRP9 ADAM22 CPLX3 STX11 GNGT1 IGLV6-57 STX17 MDC1 IFNA13
MAGEB2 TGIF1 FCGR1BP CFC1 FST LPP KLHL27 MYOM2 CTSV NAGPA HMGB3 GPX7 NLE1 MVK CD8B ZMIZ1 PSMB5 CERT1 CTPS1 PSMA2 ATXN2 MBD5 MRPS7 FAM131C STAT5B
KSR1 CYGB SPAG7 LIN9 SAG HSPBP1

Gene set: rheumatoid arthritis
An arthritis that is an autoimmune disease which attacks healthy cells and tissue located_in joint. (Human Disease Ontology, DOID_7148)
